GOCC_ENDOSOMAL_INTRALUMENAL_VESICLE
Homo sapiens, MSigDB 2026.2.Hs, GO cellular component

endosomal intralumenal vesicle

Exact source: GO:0160313

Members (9):
- BLOC1S6 (biogenesis of lysosomal organelles complex 1 subunit 6)
- LAPTM4B (lysosomal protein transmembrane 4 beta)
- EGFR (epidermal growth factor receptor)
- GM2A (ganglioside GM2 activator)
- PSAP (prosaposin)
- CD63 (CD63 molecule)
- APOE (apolipoprotein E)
- LRRK2 (leucine rich repeat kinase 2)
- PMEL (premelanosome protein)
